Organism: Rattus norvegicus
Source: Alliance of Genome Resources disease annotations
Evidence codes: IDA direct assay; IEA electronic annotation; IEP expression pattern; IMP mutant phenotype

Associated genes (70):
- F7 (coagulation factor VII): marker via orthology, IEA based on F7 (Hsa)
- Becn1 (beclin 1): marker, IEP PMID:25824552
- Sigmar1 (sigma non-opioid intracellular receptor 1): marker, IEP PMID:36373991
- Tnf (tumor necrosis factor): marker, IEP PMID:23280817
- Il1b (interleukin 1 beta): marker, IEP PMID:23280817
- Ntrk1 (neurotrophic receptor tyrosine kinase 1): marker, IEP PMID:12469361
- H19 (H19 imprinted maternally expressed transcript): marker via orthology, IEA based on H19 (Hsa)
- Ggt1 (gamma-glutamyltransferase 1): marker via orthology, IEA based on GGT1 (Hsa)
- Tgfb3 (transforming growth factor, beta 3): marker, IEP PMID:18406405
- Tlr4 (toll-like receptor 4): implicated via orthology, IEA based on TLR4 (Hsa) | implicated, IDA PMID:22910613
- Hspa1b (heat shock protein family A (Hsp70) member 1B): implicated via orthology, IEA based on HSPA1B (Hsa)
- Akr1b1-ps3 (aldo-keto reductase family 1, member B1 (aldose reductase), pseudogene 3): implicated via orthology, IEA based on AKR1B1 (Hsa)
- Trpa1 (transient receptor potential cation channel, subfamily A, member 1): implicated, IMP PMID:22133672
- Mpz (myelin protein zero): marker, IEP PMID:22158827
- Bdnf (brain-derived neurotrophic factor): marker, IEP PMID:31601968 | implicated, IMP PMID:20557422
- Nrg1 (neuregulin 1): marker, IEP PMID:24288572
- Casp3 (caspase 3): marker, IEP PMID:19555701
- Srebf1 (sterol regulatory element binding transcription factor 1): marker, IEP PMID:19423844
- Gja1 (gap junction protein, alpha 1): marker via orthology, IEA based on GJA1 (Hsa)
- Cd63 (Cd63 molecule): marker via orthology, IEA based on CD63 (Hsa)
- Lrrk2 (leucine-rich repeat kinase 2): marker, IEP PMID:24810053
- Pgf (placental growth factor): implicated via orthology, IEA based on PGF (Hsa)
- Fgf2 (fibroblast growth factor 2): implicated via orthology, IEA based on FGF2 (Hsa)
- Crp (C-reactive protein): marker via orthology, IEA based on CRP (Hsa)
- Fto (FTO, alpha-ketoglutarate dependent dioxygenase): implicated via orthology, IEA based on FTO (Hsa)
- Igf1r (insulin-like growth factor 1 receptor): implicated via orthology, IEA based on InR (Dme)
- Retn (resistin): marker via orthology, IEA based on RETN (Hsa)
- Adra2b (adrenoceptor alpha 2B): implicated via orthology, IEA based on ADRA2B (Hsa)
- Notch1 (notch receptor 1): marker via orthology, IEA based on NOTCH1 (Hsa)
- Il15 (interleukin 15): marker via orthology, IEA based on IL15 (Hsa)
- Mir499a (microRNA 499a): implicated via orthology, IEA based on MIR499A (Hsa)
- Itgam (integrin subunit alpha M): marker via orthology, IEA based on ITGAM (Hsa)
- Igf1 (insulin-like growth factor 1): implicated, IMP PMID:19264110 | marker via orthology, IEA based on IGF1 (Hsa)
- Ngf (nerve growth factor): marker, IEP PMID:12469361
- Vegfa (vascular endothelial growth factor A): implicated via orthology, IEA based on VEGFA (Hsa)
- Mbl2 (mannose binding lectin 2): marker via orthology, IEA based on MBL2 (Hsa)
- Ager (advanced glycosylation end product-specific receptor): marker via orthology, IEA based on AGER (Hsa)
- Mir210 (microRNA 210): marker via orthology, IEA based on MIR210 (Hsa)
- Mbp (myelin basic protein): marker, IEP PMID:23735240
- Aldh2 (aldehyde dehydrogenase 2 family member): implicated via orthology, IEA based on ALDH2 (Hsa)
- Ifng (interferon gamma): implicated via orthology, IEA based on IFNG (Hsa)
- Mapk14 (mitogen activated protein kinase 14): implicated, IDA PMID:18579738
- Ucp2 (uncoupling protein 2): implicated via orthology, IEA based on UCP2 (Hsa)
- Hif1a (hypoxia inducible factor 1 subunit alpha): marker via orthology, IEA based on HIF1A (Hsa)
- Hgf (hepatocyte growth factor): implicated via orthology, IEA based on HGF (Hsa)
- Akr1b1-ps2 (aldo-keto reductase family 1, member B1 (aldose reductase), pseudogene 2): implicated via orthology, IEA based on AKR1B1 (Hsa)
- Tgfb1 (transforming growth factor, beta 1): marker, IEP PMID:18406405
- Ghrl (ghrelin and obestatin prepropeptide): implicated via orthology, IEA based on GHRL (Hsa)
- Bad (BCL2-associated agonist of cell death): implicated, IDA PMID:24288572
- Akr1b1 (aldo-keto reductase family 1 member B1): implicated via orthology, IEA based on AKR1B1 (Hsa) | implicated, IDA PMID:16900242
- Bdkrb1 (bradykinin receptor B1): implicated, IMP PMID:20587056
- Ptx3 (pentraxin 3): marker via orthology, IEA based on PTX3 (Hsa)
- Ntrk2 (neurotrophic receptor tyrosine kinase 2): marker, IEP PMID:31601968
- Tgfb2 (transforming growth factor, beta 2): marker, IEP PMID:18406405
- Ngfr (nerve growth factor receptor): marker, IEP PMID:12469361
- Insr (insulin receptor): implicated, IDA PMID:18331706 | implicated via orthology, IEA based on InR (Dme)
- Sord (sorbitol dehydrogenase): implicated, IDA PMID:15755558
- Vcam1 (vascular cell adhesion molecule 1): marker via orthology, IEA based on VCAM1 (Hsa)
- Epo (erythropoietin): implicated via orthology, IEA based on EPO (Hsa)
- Akr1b1-ps1 (aldo-keto reductase family 1, member B1 (aldose reductase), pseudogene 1): implicated via orthology, IEA based on AKR1B1 (Hsa)
- Mmp9 (matrix metallopeptidase 9): marker via orthology, IEA based on MMP9 (Hsa)
- Plat (plasminogen activator, tissue type): marker via orthology, IEA based on PLAT (Hsa)
- Trpv1 (transient receptor potential cation channel, subfamily V, member 1): marker, IEP PMID:15513920
- Ccl5 (C-C motif chemokine ligand 5): marker via orthology, IEA based on CCL5 (Hsa)
- Ptgs2 (prostaglandin-endoperoxide synthase 2): marker, IEP PMID:21951301 | implicated, IMP PMID:17720896
- Adipoq (adiponectin, C1Q and collagen domain containing): marker via orthology, IEA based on ADIPOQ (Hsa)
- Cnr1 (cannabinoid receptor 1): implicated, IDA PMID:18810243
- Insrr (insulin receptor-related receptor): implicated via orthology, IEA based on InR (Dme)
- Ucp3 (uncoupling protein 3): implicated via orthology, IEA based on UCP3 (Hsa)
- Hhip (Hedgehog-interacting protein): marker, IEP PMID:19515211

Disease: diabetic neuropathy
Peripheral, autonomic, and cranial nerve disorders that are associated with DIABETES MELLITUS. These conditions usually result from diabetic microvascular injury involving small blood vessels that supply nerves (VASA NERVORUM). Relatively common conditions which may be associated with diabetic neuropathy include third nerve palsy (see OCULOMOTOR NERVE DISEASES); MONONEUROPATHY; mononeuropathy multiplex; diabetic amyotrophy; a painful POLYNEUROPATHY; autonomic neuropathy; and thoracoabdominal neuropathy. (From Adams et al., Principles of Neurology, 6th ed, p1325)
Identifier: DOID:9743
Synonyms: asymmetric diabetic proximal motor neuropathy; diabetic amyotrophies; Diabetic Amyotrophy; diabetic asymmetric polyneuropathies; Diabetic Asymmetric Polyneuropathy; diabetic mononeuropathies
Parent terms: is a peripheral nervous system disease; is a neuropathy; is a Diabetes Complications
Child terms with annotated genes: diabetic autonomic neuropathy (1); diabetic polyneuropathy (1)
